mitochondrial DNA depletion syndrome 14
Homo sapiens, Alliance of Genome Resources disease annotations

A mitochondrial DNA depletion syndrome that is characterized by severe lethal infantile mitochondrial encephalomyopathy and hypertrophic cardiomyopathy, with hypotonia and peripheral hypertonia with opisthotonic posturing, as well as feeding difficulties and profound neurodevelopmental delay, and has material basis in homozygous mutation in the OPA1 mitochondrial dynamin like GTPase gene on chromosome 3q29.

Identifier: DOID:0080336
Synonyms: mitochondrial DNA depletion syndrome 14 (cardioencephalomyopathic type); mitochondrial DNA depletion syndrome 14 (encephalocardiomyopathic type); MTDPS14
Parent terms: is a mitochondrial DNA depletion syndrome; is a mitochondrial myopathy; is a mitochondrial encephalomyopathy
Evidence codes: IAGP association of genotype and phenotype; IEA electronic annotation

Associated genes (1):
- OPA1 (OPA1 mitochondrial dynamin like GTPase): implicated via orthology, IEA based on MGM1 (Sce) | implicated, IAGP
